L-ascorbate:sodium symporter activity
Mus musculus, miEAA, miRPathDB GO Molecular function mature

microRNAs (2):
mmu-miR-141-3p, mmu-miR-200a-3p
